GO term: cobalamin 5'-phosphate synthase activity
Species: Escherichia coli K-12
Database: Gene Ontology annotations
Description: Catalysis of the reaction: adenosylcobinamide-GDP + alpha-ribazole-5'-phosphate = adenosylcobalamin-5'-phosphate + GMP.
Identifier: GO:0008818
Parent terms: is a phosphotransferase activity, for other substituted phosphate groups
Aspect: molecular function
Evidence codes: IEA electronic annotation

Genes annotated directly (1):
- cobS (cobalamin 5'-phosphate synthase): enables, IEA
